Organism: Canis lupus familiaris
Source: Gene Ontology annotations
Aspect: molecular function
Evidence codes: IBA biological aspect of ancestor; IEA electronic annotation

Genes annotated directly (2):
- INHBA (inhibin subunit beta A): enables, IEA
- MAGI2 (membrane associated guanylate kinase, WW and PDZ domain containing 2): enables, IBA; IEA

GO term: type II activin receptor binding
Binding to a type II activin receptor.
Identifier: GO:0070699
Parent terms: is a activin receptor binding
